Organism: Homo sapiens
Source: ChEA3 tissue library, circulatory
Content: genes co-expressed with the factor in samples of this tissue

Co-expressed genes (299):
RAB21, PALM2AKAP2, RP11-157K17.5, ENPEP, ZNRF2, HIPK3, KCNJ13, CFL1P1, LONRF2, RGMA, LRRTM2, ACSS3, CD180, RBMS1, ARHGAP5, MCF2L, REDIC1, TLL2, SPDYE5, ADAM32, BCL6, EFCAB5, LPP, NUFIP2, EDNRB,
ACSM2A, C8orf34, RPS20P22, CDKL5, ZNF154, RP11-484L7.2, MUC20, RP11-453N18.1, C4BPB, AC092881.1, ZNF529, PCDHA4, SPARCL1, SERPINA10, REV3L, MKLN1, CCDC83, SLC25A36, SZT2, OLA1P3, GAS7, LHFPL5, CTD-2554C21.2, CSPG4P12, AACSP1,
MTND4LP9, MYSM1, NPAP1, PRDM5, PRRG4, RP11-9J18.1, ASB4, RNF115, SMG1, STK3, AP000769.1, NEURL1B, PCNX1, EPPIN, CYP46A1, ZNF445, TRAPPC3L, GLB1L3, NXNL2, RHOQ, ATP10B, GTF2IP7, ADGB, KCNT2, SPRY1,
B4GALNT2, VPS13D, WNK1, SPATA6L, CBLB, PGAP1, SAMD8, SLMAP, ZNF814, DDHD1, CHP2, ZNF442, RP11-455G16.1, DELEC1, IGFL4, CCDC148, TPH2, CYB5R5, AKAP13, PDE7A, DYNAP, CCDC30, TAPT1, AGO3, KMT2C,
MAB21L4, A2M, RGSL1, UGT1A7, ACSBG1, TSHZ2, PDE6A, ATXN7, RDH16, AC024560.3, ZNF37A, FAM47E, HEYL, ZNF750, ANKLE1, IFNW1, KLRD1, AFF4, RORA, ZNF141, APOL4, GOLGA2P5, CPEB4, CAPS2, GALR1,
POU5F2, ZNF44, SNX13, PCGF5, ZDHHC15, TMC2, SCART1, EFCAB13, AP002962.1, GPR155, OMG, RP11-317F20.2, NAMPT, CLMN, AKR1B15, RP11-381O7.3, FEM1B, NLGN4X, RP1-27C22.1, KLHL15, FAR2P2, TMEM236, FGF13, MTRFR, SYT15,
ABCC6, QKI, HLA-L, POU2F1, DPY19L2P2, CCDC122, RP1-37M3.8, ASH1L, RP11-539G18.1, RP5-1063M23.3, TAS2R64P, ADCY2, NUDT16L2P, CCDC125, PPP5D1P, OPHN1, NPIPB4, GRIA1, RP11-629O1.3, CFAP69, DGKH, MPPED2, DIP2C-AS1, ZNF347, ZNF431,
FAM135A, HTN1, CNTNAP2, CYB5R4, INTS6, CIMIP5, PDE4D, PIKFYVE, SORCS1, CTD-2311M21.2, IGF2, VSTM4, LASP1NB, RASEF, C9orf72, ASPA, APOLD1, BLOC1S6, RP11-153M7.3, VNN3P, AP3B2, SOX10, GOLGA4, DYNC2I1, VPS26BP1,
SLC1A3, RPAP2, HIPK2, AC008072.1, SSBP2, CTD-2010I16.1, STK33, UNC80, BMS1P1, RP11-203I2.2, NTRK3, IL1RAP, KCNIP2, ZC3H11D, GLUL, SYN3, SIK2, AC073333.1, ARHGAP26, ZNF233, GK5, STX19, RP11-646I6.3, TIGD1, KCNV1,
BRWD1, RP11-749H20.3, ZNF655, CFAP221, SFMBT2, DNHD1, KANSL1L, RP3-449O17.1, NFAT5, ELF2, ABO, SPAG9, KIAA2012, KIAA0825, TET1, SPDYE16, SPATA6, ACSM6, KDM7A, SMG1P3, RP11-188C12.2, PPM1A, RP11-226E21.4, KATNAL2, CD38,
TEX9, PTGR2, TAOK1, C2orf81, NOPCHAP1, ADH4, GADL1, TMEM116, ZBTB44, ZNF791, ANKRD20A19P, ZNF506, F2RL3, PPTC7, ABCC9, RP11-1060J15.3, ARID1B, ZNF480, KCNQ1, ADGRL3, COBL, ZEB2, OPRM1, GCSAML, CARINH,
ZNF708, HMBOX1, CLN5, SCAF11, SULT1C5P, TC2N, PDK1, TAC4, COX6CP17, PANK3, CHRNA2, NF1, NECAB1, GAREM1, TET2, PDK4, WDFY2, CREBZF, DGKD, TTC34, CFLAR, TMEM45A, ZDHHC17, PDE4DIP

Transcription factor: KLF9 (KLF transcription factor 9)
